# MP:0001722 pale yolk sac

Organism: Mus musculus
Source: Enrichr library MGI Mammalian Phenotype 2017
Set type: genes associated with a phenotype

Genes (82):
- Adar (adenosine deaminase, RNA-specific)
- Ankrd17 (ankyrin repeat domain 17)
- Arap3 (ArfGAP with RhoGAP domain, ankyrin repeat and PH domain 3)
- Arid1a (AT-rich interaction domain 1A)
- Arid3a (AT-rich interaction domain 3A)
- Atp7a (ATPase, copper transporting, alpha polypeptide)
- Casp8 (caspase 8)
- Cbfb (core binding factor beta)
- Ccm2 (cerebral cavernous malformation 2)
- Cdh1 (cadherin 1)
- Crebbp (CREB binding protein)
- Dlc1 (deleted in liver cancer 1)
- Dnmt1 (DNA methyltransferase 1)
- Egln1 (egl-9 family hypoxia-inducible factor 1)
- Elavl1 (ELAV like RNA binding protein 1)
- Epor (erythropoietin receptor)
- Erf (Ets2 repressor factor)
- Etv2 (ets variant 2)
- F2 (coagulation factor II)
- F3 (coagulation factor III, tissue factor)
- Fbxw7 (F-box and WD-40 domain protein 7)
- Fli1 (Fli1 proto-oncogene, ETS transcription factor)
- Flt4 (FMS-like tyrosine kinase 4)
- Fzd5 (frizzled class receptor 5)
- Gata1 (GATA binding protein 1)
- Gata2 (GATA binding protein 2)
- Gna13 (guanine nucleotide binding protein, alpha 13)
- Gtf2ird1 (general transcription factor II I repeat domain-containing 1)
- Hand1 (heart and neural crest derivatives expressed 1)
- Hsd17b7 (hydroxysteroid (17-beta) dehydrogenase 7)
- Itgb8 (integrin beta 8)
- Jag1 (jagged 1)
- Kdm6a (lysine (K)-specific demethylase 6A)
- Klf2 (Kruppel-like transcription factor 2 (lung))
- Krit1 (KRIT1, ankyrin repeat containing)
- Lemd2 (LEM domain containing 2)
- Lemd3 (LEM domain containing 3)
- Lmo2 (LIM domain only 2)
- Map2k1 (mitogen-activated protein kinase kinase 1)
- Mapk14 (mitogen-activated protein kinase 14)
- Mapk7 (mitogen-activated protein kinase 7)
- Mecom (MDS1 and EVI1 complex locus)
- Mrtfb (myocardin related transcription factor B)
- Mttp (microsomal triglyceride transfer protein)
- Mycn (Mycn proto-oncogene, bHLH transcription factor)
- Myh9 (myosin, heavy polypeptide 9, non-muscle)
- Myo18a (myosin XVIIIA)
- Myocd (myocardin)
- Nampt (nicotinamide phosphoribosyltransferase)
- Nkx2-5 (NK2 homeobox 5)
- Myc (Myc proto-oncogene, bHLH transcription factor)
- Notch1 (notch 1)
- Nr6a1 (nuclear receptor subfamily 6, group A, member 1)
- Nsdhl (NAD(P) dependent steroid dehydrogenase-like)
- Pak4 (p21 (RAC1) activated kinase 4)
- Paxip1 (PAX interacting (with transcription-activation domain) protein 1)
- Pik3ca (phosphatidylinositol-4,5-bisphosphate 3-kinase catalytic subunit alpha)
- Plpp3 (phospholipid phosphatase 3)
- Psph (phosphoserine phosphatase)
- Ptprb (protein tyrosine phosphatase receptor type B)
- Rapgef2 (Rap guanine nucleotide exchange factor (GEF) 2)
- Rb1 (RB transcriptional corepressor 1)
- Rspo3 (R-spondin 3)
- Scrib (scribbled planar cell polarity)
- Shc1 (src homology 2 domain-containing transforming protein C1)
- Slc25a19 (solute carrier family 25 (mitochondrial thiamine pyrophosphate carrier), member 19)
- Smad5 (SMAD family member 5)
- Sos1 (SOS Ras/Rac guanine nucleotide exchange factor 1)
- Sufu (SUFU negative regulator of hedgehog signaling)
- Tal1 (T cell acute lymphocytic leukemia 1)
- Tbx3 (T-box 3)
- Tbx4 (T-box 4)
- Tead1 (TEA domain family member 1)
- Tgfb1 (transforming growth factor, beta 1)
- Tgfbr2 (transforming growth factor, beta receptor II)
- Tmem100 (transmembrane protein 100)
- Ubr4 (ubiquitin protein ligase E3 component n-recognin 4)
- Ubr5 (ubiquitin protein ligase E3 component n-recognin 5)
- Wasf2 (WASP family, member 2)
- Wnk1 (WNK lysine deficient protein kinase 1)
- Zfat (zinc finger and AT hook domain containing)
- Zmiz1 (zinc finger, MIZ-type containing 1)
